Phenotype: chemical compound accumulation: increased (copper(II) sulfate)
Species: Saccharomyces cerevisiae S288C
Database: Saccharomyces Genome Database phenotype annotations
Parent terms: is a chemical compound accumulation: increased

Genes whose perturbation gives this phenotype (1):
- VPS13 (membrane morphogenesis protein VPS13): null, classical genetics, copper sulfate (0.25mM), copper levels are slightly elevated relative to wt cells, indicative of a high demand PMID:33668157
